Gene set: DYRK1A
Species: Homo sapiens
Database: Harmonizome dataset PhosphoSitePlus Substrates of Kinases
Description: dual-specificity tyrosine-(Y)-phosphorylation regulated kinase 1A. This gene encodes a member of the Dual-specificity tyrosine phosphorylation-regulated kinase (DYRK) family. This member contains a nuclear targeting signal sequence, a protein kinase domain, a leucine zipper motif, and a highly conservative 13-consecutive-histidine repeat. It catalyzes its autophosphorylation on serine/threonine and tyrosine residues. It may play a significant role in a signaling pathway regulating cell proliferation and may be involved in brain development. This gene is a homolog of Drosophila mnb (minibrain) gene and rat Dyrk gene. It is localized in the Down syndrome critical region of chromosome 21, and is considered to be a strong candidate gene for learning defects associated with Down syndrome. Alternative splicing of this gene generates several transcript variants differing from each other either in the 5' UTR or in the 3' coding region. These variants encode at least five different isoforms. [provided by RefSeq, Jul 2008] (NCBI Entrez Gene Database, 1859)
Link: http://www.ncbi.nlm.nih.gov/gene/1859
Set type: kinase
Association: substrate-kinase associations from low-throughput or high-throughput phosphoproteomics data
Measurement: association by data aggregation

Genes (18):
- AMPH (amphiphysin)
- CASP9 (caspase 9)
- CCND1 (cyclin D1)
- CCNL2 (cyclin L2)
- CRY2 (cryptochrome circadian regulator 2)
- DNM1 (dynamin 1)
- DYRK1A (dual specificity tyrosine phosphorylation regulated kinase 1A)
- FOXO1 (forkhead box O1)
- LIN52 (lin-52 DREAM MuvB core complex component)
- MAPT (microtubule associated protein tau)
- POLR2A (RNA polymerase II subunit A)
- PSEN1 (presenilin 1)
- RCAN1 (regulator of calcineurin 1)
- SF3B1 (splicing factor 3b subunit 1)
- SIRT1 (sirtuin 1)
- SNCA (synuclein alpha)
- SPRY2 (sprouty RTK signaling antagonist 2)
- TP53 (tumor protein p53)
